# Tensin phosphatase, lipid phosphatase domain

Organism: Homo sapiens
Source: Harmonizome dataset InterPro Predicted Protein Domain Annotations
Set type: protein domain
Association: protein-protein domain associations by sequence similarity to domain signatures
Measurement: association by computational motif search

Genes (8):
- GAK (cyclin G associated kinase)
- TNS1 (tensin 1)
- TPTE (transmembrane phosphatase with tensin homology)
- DNAJC6 (DnaJ heat shock protein family (Hsp40) member C6)
- TPTE2 (transmembrane phosphoinositide 3-phosphatase and tensin homolog 2)
- PTEN (phosphatase and tensin homolog)
- TNS3 (tensin 3)
- TNS2 (tensin 2)

Link: https://www.ebi.ac.uk/interpro/entry/IPR029023
